hydrolase activity, acting on carbon-nitrogen (but not peptide) bonds, in linear amides
Dictyostelium discoideum, Gene Ontology annotations

Catalysis of the hydrolysis of any non-peptide carbon-nitrogen bond in a linear amide.

Identifier: GO:0016811
Parent terms: is a hydrolase activity, acting on carbon-nitrogen (but not peptide) bonds
Child terms with annotated genes: peptide-N4-(N-acetyl-beta-glucosaminyl)asparagine amidase activity (1); N-acetylglucosaminylphosphatidylinositol deacetylase activity (1); beta-ureidopropionase activity (1); amidase activity (3); aminoacylase activity (1); arylformamidase activity (1); glutaminase activity (5); acetylornithine deacetylase activity (1); N-acylsphingosine amidohydrolase activity (4); fatty acid amide hydrolase activity (1); protein-malonyllysine demalonylase activity (1); peptide deformylase activity (1); omega-amidase activity (1); para-aminobenzoyl-glutamate hydrolase activity (1); deaminated glutathione amidase activity (2); histone deacetylase activity, hydrolytic mechanism (4)
Aspect: molecular function
Evidence codes: IEA electronic annotation; ISS sequence or structural similarity

Genes annotated directly (1):
- nadsyn1 (NAD+ synthase): enables, ISS

Genes annotated directly: enables, IEA (5):
- DDB_G0279357 (hypothetical protein)
- nit1-1 (nitrilase 1)
- nit1-2 (nitrilase 1)
- nit2 (nitrilase 2)
- pyd3 (hypothetical protein)

Further genes annotated to more specific terms (23):
- acy1 (N-acyl-L-amino-acid amidohydrolase)
- argE (acetylornithine deacetylase)
- aspA (L-asparaginase I)
- dcd2A (acid ceramidase)
- dcd2B (neutral/alkaline nonlysosomal ceramidase family protein)
- dcd3A (N-acylsphingosine amidohydrolase)
- dcd3B (N-acylsphingosine amidohydrolase)
- DDB_G0268024 (histone deacetylase family protein)
- DDB_G0268168 (hypothetical protein)
- DDB_G0270338 (histone deacetylase family protein)
- DDB_G0275967 (amidase family protein)
- DDB_G0279267 (histone deacetylase family protein)
- DDB_G0280195 (FYVE-type zinc finger-containing protein)
- DDB_G0280767 (hypothetical protein)
- DDB_G0283413 (hypothetical protein)
- DDB_G0288157 (hypothetical protein)
- DDB_G0288305 (SNO glutamine amidotransferase family protein)
- DDB_G0291984 (SH3 domain-containing protein)
- gatA (glutamyl-tRNA amidotransferase A subunit)
- pigL (phosphatidylinositol glycan, class L)
- pncA (hypothetical protein)
- pyr1-3 (aspartate carbamoyltransferase)
- sir2E (NAD(+)-dependent deacetylase, silent information regulator protein family protein)
